Rod-cone dystrophy
Homo sapiens, Human Phenotype Ontology gene annotations

An inherited retinal disease subtype in which the rod photoreceptors appear to be more severely affected than the cone photoreceptors. Typical presentation is with nyctalopia (due to rod dysfunction) followed by loss of mid-peripheral field of vision, which gradually extends and leaves many patients with a small central island of vision due to the preservation of macular cones.

Identifier: HP:0000510
Synonyms: Retinitis pigmentosa; Rod cone dystrophy
Parent terms: is a Retinal dystrophy

Genes with this phenotype in their diseases (249):
- ABCA4: retinitis pigmentosa 19 (OMIM:601718)
- ABHD12: PHARC syndrome (OMIM:612674, 7/19)
- ACBD5: retinal dystrophy with leukodystrophy (OMIM:618863, 1/1)
- ACOX1 (acyl-CoA oxidase 1): peroxisomal acyl-CoA oxidase deficiency (OMIM:264470)
- ADGRV1: Usher syndrome type 2C (OMIM:605472); Usher syndrome type 2 (ORPHA:231178, very frequent)
- AGBL5: retinitis pigmentosa 75 (OMIM:617023, 3/3)
- AHR: retinitis pigmentosa 85 (OMIM:618345)
- AIPL1: retinitis pigmentosa (OMIM:268000, 20/20)
- ALG6: ALG6-CDG (ORPHA:79320, very rare)
- AMACR: alpha-methylacyl-CoA racemase deficiency (OMIM:614307, 1/1)
- AP3B2: developmental and epileptic encephalopathy, 48 (OMIM:617276, 2/12)
- APTX: coenzyme Q10 deficiency, primary, 1 (OMIM:607426)
- ARL2: microcornea, rod-cone dystrophy, cataract, and posterior staphyloma 1 (OMIM:619082, 4/4)
- ARL2BP: retinitis pigmentosa with or without situs inversus (OMIM:615434, 4/4)
- ARL3: Joubert syndrome 35 (OMIM:618161, 4/4); retinitis pigmentosa 83 (OMIM:618173, 3/3)
- ARL6: Bardet-Biedl syndrome 1 (OMIM:209900, 24/24); Bardet-Biedl syndrome 3 (OMIM:600151); retinitis pigmentosa 55 (OMIM:613575); 1 more
- ARSG: Usher syndrome type 3 (ORPHA:231183, very frequent)
- ASPA: Mild Canavan disease (ORPHA:314918, occasional)
- ATP5F1A: Isolated ATP synthase deficiency (ORPHA:254913, occasional)
- ATP5F1D: Isolated ATP synthase deficiency (ORPHA:254913, occasional)
- ATP5F1E: Isolated ATP synthase deficiency (ORPHA:254913, occasional)
- ATP5MK: Isolated ATP synthase deficiency (ORPHA:254913, occasional)
- ATP5PO: Isolated ATP synthase deficiency (ORPHA:254913, occasional)
- ATPAF2: Isolated ATP synthase deficiency (ORPHA:254913, occasional)
- ATXN2: spinocerebellar ataxia type 2 (OMIM:183090)
- BBIP1: Bardet-Biedl syndrome 18 (OMIM:615995, 1/1)
- BBS1: Bardet-Biedl syndrome 1 (OMIM:209900, 24/24)
- BBS10: Bardet-Biedl syndrome 10 (OMIM:615987, 1/1)
- BBS12: Bardet-Biedl syndrome 12 (OMIM:615989, 3/3)
- BBS2: retinitis pigmentosa 74 (OMIM:616562, 9/9); Bardet-Biedl syndrome 2 (OMIM:615981, 14/14)
- BBS4: Bardet-Biedl syndrome 4 (OMIM:615982)
- BBS5: Bardet-Biedl syndrome 5 (OMIM:615983, 5/7)
- BBS7: Bardet-Biedl syndrome 7 (OMIM:615984, 6/7)
- BBS9: Bardet-Biedl syndrome 9 (OMIM:615986, 4/4)
- BCS1L: mitochondrial complex III deficiency nuclear type 1 (OMIM:124000)
- BEST1: retinitis pigmentosa 50 (OMIM:613194)
- BRWD1: Primary ciliary dyskinesia (ORPHA:244, very rare)
- CC2D2A: retinitis pigmentosa 93 (OMIM:619845, 3/3)
- CCDC28B: Bardet-Biedl syndrome 1 (OMIM:209900, 24/24)
- CCDC39: Primary ciliary dyskinesia (ORPHA:244, very rare)
- CCDC40: Primary ciliary dyskinesia (ORPHA:244, very rare)
- CCNO: Primary ciliary dyskinesia (ORPHA:244, very rare)
- CDH23: Usher syndrome type 1D (OMIM:601067); Usher syndrome type 1 (ORPHA:231169, very frequent)
- CDHR1: cone-rod dystrophy 15 (OMIM:613660)
- CEP290: Bardet-Biedl syndrome 14 (OMIM:615991, 1/1); Joubert syndrome 5 (OMIM:610188, 3/9); Senior-Loken syndrome 6 (OMIM:610189, 2/2)
- CEP78: Usher syndrome type 3 (ORPHA:231183, very frequent)
- CERKL: retinitis pigmentosa 26 (OMIM:608380)
- CFAP221: Primary ciliary dyskinesia (ORPHA:244, very rare)
- CFAP298: Primary ciliary dyskinesia (ORPHA:244, very rare)
- CFAP300: Primary ciliary dyskinesia (ORPHA:244, very rare)
- CFAP410: axial spondylometaphyseal dysplasia (OMIM:602271, 20/21)
- CFAP418: cone-rod dystrophy 16 (OMIM:614500); retinitis pigmentosa (OMIM:268000, 20/20); bardet-biedl syndrome 21 (OMIM:617406)
- CFAP74: Primary ciliary dyskinesia (ORPHA:244, very rare)
- CLDN19: renal hypomagnesemia 5 with ocular involvement (OMIM:248190)
- CLN3: neuronal ceroid lipofuscinosis 3 (OMIM:204200)
- CLRN1: retinitis pigmentosa 61 (OMIM:614180); retinitis pigmentosa (OMIM:268000, 20/20); Usher syndrome type 3A (OMIM:276902, 2/2); 1 more
- CLXN: Primary ciliary dyskinesia (ORPHA:244, very rare)
- CNGA1 (cyclic nucleotide gated channel subunit alpha 1): retinitis pigmentosa 49 (OMIM:613756); retinitis pigmentosa (OMIM:268000, 20/20)
- CNGB1: retinitis pigmentosa 45 (OMIM:613767, 1/1)
- COQ2: coenzyme Q10 deficiency, primary, 1 (OMIM:607426)
- CRB1: retinitis pigmentosa 12 (OMIM:600105, 7/7)
- CRX: retinitis pigmentosa (OMIM:268000, 20/20)
- CTSD: neuronal ceroid lipofuscinosis 10 (OMIM:610127, 5/5)
- CWC27: metaphyseal chondrodysplasia-retinitis pigmentosa syndrome (OMIM:250410, 6/10); Brachydactyly-short stature-retinitis pigmentosa syndrome (ORPHA:166035, frequent)
- DAW1: Primary ciliary dyskinesia (ORPHA:244, very rare)
- DHDDS: retinitis pigmentosa 59 (OMIM:613861, 3/3)
- DHX38: retinitis pigmentosa 84 (OMIM:618220, 4/4)
- DNAAF1: Primary ciliary dyskinesia (ORPHA:244, very rare)
- DNAAF11: Primary ciliary dyskinesia (ORPHA:244, very rare)
- DNAAF19: Primary ciliary dyskinesia (ORPHA:244, very rare)
- DNAAF2: Primary ciliary dyskinesia (ORPHA:244, very rare)
- DNAAF3: Primary ciliary dyskinesia (ORPHA:244, very rare)
- DNAAF4: Primary ciliary dyskinesia (ORPHA:244, very rare)
- DNAAF5: Primary ciliary dyskinesia (ORPHA:244, very rare)
- DNAAF6 (dynein axonemal assembly factor 6): Primary ciliary dyskinesia (ORPHA:244, very rare)
- DNAH1: Primary ciliary dyskinesia (ORPHA:244, very rare)
- DNAH11: Primary ciliary dyskinesia (ORPHA:244, very rare)
- DNAH5: Primary ciliary dyskinesia (ORPHA:244, very rare)
- DNAH7: Primary ciliary dyskinesia (ORPHA:244, very rare)
- DNAH9: Primary ciliary dyskinesia (ORPHA:244, very rare)
- DNAI1: Primary ciliary dyskinesia (ORPHA:244, very rare)
- DNAI2: Primary ciliary dyskinesia (ORPHA:244, very rare)
- DNAJB13: Primary ciliary dyskinesia (ORPHA:244, very rare)
- DNAL1: Primary ciliary dyskinesia (ORPHA:244, very rare)
- DPAGT1: DPAGT1-CDG (ORPHA:86309, occasional)
- DRC1 (dynein regulatory complex subunit 1): Primary ciliary dyskinesia (ORPHA:244, very rare)
- DRC2: Primary ciliary dyskinesia (ORPHA:244, very rare)
- DRC4: Primary ciliary dyskinesia (ORPHA:244, very rare)
- DYNC2I2: short-rib thoracic dysplasia 11 with or without polydactyly (OMIM:615633, occasional)
- ESPN: Usher syndrome type 1 (ORPHA:231169, very frequent)
- EXOSC2: retinitis pigmentosa-hearing loss-premature aging-short stature-facial dysmorphism syndrome (OMIM:617763, 2/3)
- EYS: retinitis pigmentosa 25 (OMIM:602772)
- FAM161A: retinitis pigmentosa 28 (OMIM:606068)
- FDXR: auditory neuropathy-optic atrophy syndrome (OMIM:617717, 1/8)
- FLVCR1: Posterior column ataxia-retinitis pigmentosa syndrome (ORPHA:88628, frequent); posterior column ataxia-retinitis pigmentosa syndrome (OMIM:609033, 14/14)
- FOXJ1: Primary ciliary dyskinesia (ORPHA:244, very rare)
- FSCN2: retinitis pigmentosa 30 (OMIM:607921)
- GAS2L2: Primary ciliary dyskinesia (ORPHA:244, very rare)
- GATA3: Hypoparathyroidism-sensorineural deafness-renal disease syndrome (ORPHA:2237, very rare)
- GGCX: Pseudoxanthoma elasticum-like skin manifestations with retinitis pigmentosa (ORPHA:436274, obligate)
- GNAT1: congenital stationary night blindness 1G (OMIM:616389, 1/1)
- GRK1: Oguchi disease (ORPHA:75382, very rare)
- GUCA1B: retinitis pigmentosa 48 (OMIM:613827)
- HARS1: Usher syndrome type 3 (ORPHA:231183, very frequent)
- HGSNAT: retinitis pigmentosa 73 (OMIM:616544, 6/6); mucopolysaccharidosis type 3C (OMIM:252930)
- HK1: neurodevelopmental disorder with visual defects and brain anomalies (OMIM:618547, 3/7)
- HMX1: oculoauricular syndrome (OMIM:612109)
- HSD17B10: HSD10 disease, infantile type (ORPHA:391428, occasional)
- HSPD1: Autosomal dominant spastic paraplegia type 13 (ORPHA:100994, very rare)
- HYDIN: Primary ciliary dyskinesia (ORPHA:244, very rare)
- IDH3B: retinitis pigmentosa 46 (OMIM:612572, 2/2)
- IFT140: short-rib thoracic dysplasia 9 with or without polydactyly (OMIM:266920, 2/2)
- IFT172 (intraflagellar transport 172): retinitis pigmentosa 71 (OMIM:616394); Bardet-Biedl syndrome 20 (OMIM:619471, 1/2)
- IFT27: Bardet-Biedl syndrome 19 (OMIM:615996, 23/23)
- IFT54: Senior-Loken syndrome 9 (OMIM:616629, 7/8)
- IFT74: Bardet-Biedl syndrome 22 (OMIM:617119, 1/1)
- IMPDH1: retinitis pigmentosa 10 (OMIM:180105)
- IMPG2: retinitis pigmentosa 56 (OMIM:613581)
- IQCB1 (IQ motif containing B1): Senior-Loken syndrome 5 (OMIM:609254)
- KIF3B: retinitis pigmentosa 89 (OMIM:618955)
- KIF5A: Autosomal dominant spastic paraplegia type 10 (ORPHA:100991, frequent)
- KIZ (kizuna centrosomal protein): retinitis pigmentosa 69 (OMIM:615780, 3/3)
- KLC4: early-childhood-onset neurodegeneration with retinitis pigmentosa, sensorineural hearing loss, and demyelinating peripheral neuropathy (OMIM:621129, 3/3)
- KLHL7: retinitis pigmentosa 42 (OMIM:612943, 5/5); PERCHING syndrome (OMIM:617055, 2/3)
- LAMB2: LAMB2-related infantile-onset nephrotic syndrome (OMIM:614199, 1/1)
- LRAT: retinitis pigmentosa (OMIM:268000, 20/20); Leber congenital amaurosis 14 (OMIM:613341)
- LRRC56: Primary ciliary dyskinesia (ORPHA:244, very rare)
- LZTFL1: Bardet-Biedl syndrome 17 (OMIM:615994, 2/2)
- MAK (male germ cell associated kinase): retinitis pigmentosa 62 (OMIM:614181)
- MAPKAPK3: patterned macular dystrophy 3 (OMIM:617111)
- MCIDAS: Primary ciliary dyskinesia (ORPHA:244, very rare)
- MDH2: developmental and epileptic encephalopathy, 51 (OMIM:617339, 1/3)
- MERTK (MER proto-oncogene, tyrosine kinase): retinitis pigmentosa 38 (OMIM:613862, 2/2)
- MKKS: Bardet-Biedl syndrome 6 (OMIM:605231)
- MKS1: Bardet-Biedl syndrome 13 (OMIM:615990, 7/8)
- MT-ATP6: Mitochondrial DNA-associated Leigh syndrome (ORPHA:255210, occasional); Isolated ATP synthase deficiency (ORPHA:254913, occasional); NARP syndrome (OMIM:551500); 1 more
- MT-ATP8 (mitochondrially encoded ATP synthase 8): Isolated ATP synthase deficiency (ORPHA:254913, occasional)
- MT-ND1 (mitochondrially encoded NADH dehydrogenase 1): Mitochondrial DNA-associated Leigh syndrome (ORPHA:255210, occasional)
- MT-ND2 (mitochondrially encoded NADH dehydrogenase 2): Mitochondrial DNA-associated Leigh syndrome (ORPHA:255210, occasional)
- MT-ND3: Mitochondrial DNA-associated Leigh syndrome (ORPHA:255210, occasional)
- MT-ND4: Mitochondrial DNA-associated Leigh syndrome (ORPHA:255210, occasional)
- MT-ND5 (mitochondrially encoded NADH dehydrogenase 5): Mitochondrial DNA-associated Leigh syndrome (ORPHA:255210, occasional)
- MT-ND6: Mitochondrial DNA-associated Leigh syndrome (ORPHA:255210, occasional)
- MT-TK: Mitochondrial DNA-associated Leigh syndrome (ORPHA:255210, occasional)
- MT-TL1: Mitochondrial DNA-associated Leigh syndrome (ORPHA:255210, occasional)
- MT-TS2: Usher syndrome type 3 (ORPHA:231183, very frequent)
- MT-TV: Mitochondrial DNA-associated Leigh syndrome (ORPHA:255210, occasional)
- MT-TW: Mitochondrial DNA-associated Leigh syndrome (ORPHA:255210, occasional)
- MTTP: Abetalipoproteinemia (ORPHA:14, occasional)
- MVK: hyperimmunoglobulinemia D with periodic fever (OMIM:260920, occasional)
- MYO6: autosomal recessive nonsyndromic hearing loss 37 (OMIM:607821, 1/6)
- MYO7A: Usher syndrome type 1B (OMIM:276900, 1/1); Usher syndrome type 2 (ORPHA:231178, very frequent); Usher syndrome type 1 (ORPHA:231169, very frequent)
- NDUFA1: mitochondrial complex I deficiency, nuclear type 12 (OMIM:301020, 1/3)
- NDUFA9: mitochondrial complex I deficiency, nuclear type 26 (OMIM:618247, 1/1)
- NEK10: Primary ciliary dyskinesia (ORPHA:244, very rare)
- NEK2: retinitis pigmentosa 67 (OMIM:615565, 1/1)
- NME5: Primary ciliary dyskinesia (ORPHA:244, very rare)
- NME8: Primary ciliary dyskinesia (ORPHA:244, very rare)
- NPHP4: Senior-Loken syndrome 4 (OMIM:606996, 7/21)
- NR2E3: retinitis pigmentosa 37 (OMIM:611131, 14/14)
- NRL: retinitis pigmentosa 27 (OMIM:613750, 3/5)
- ODAD1: Primary ciliary dyskinesia (ORPHA:244, very rare)
- ODAD2: Primary ciliary dyskinesia (ORPHA:244, very rare)
- ODAD3: Primary ciliary dyskinesia (ORPHA:244, very rare)
- ODAD4: Primary ciliary dyskinesia (ORPHA:244, very rare)
- OFD1: Primary ciliary dyskinesia (ORPHA:244, very rare); retinitis pigmentosa 23 (OMIM:300424, 2/2); Joubert syndrome 10 (OMIM:300804, 3/8)
- PANK2: Classic pantothenate kinase-associated neurodegeneration (ORPHA:216866, frequent)
- PCARE: retinitis pigmentosa 54 (OMIM:613428)
- PCDH15: Usher syndrome type 1D (OMIM:601067); Usher syndrome type 1F (OMIM:602083, 14/15); Usher syndrome type 1 (ORPHA:231169, very frequent)
- PDE6A: retinitis pigmentosa 43 (OMIM:613810)
- PDE6B: retinitis pigmentosa 40 (OMIM:613801)
- PDE6G: retinitis pigmentosa (OMIM:268000, 20/20); retinitis pigmentosa 57 (OMIM:613582)
- PDZD7: Usher syndrome type 2A (OMIM:276901); Usher syndrome type 2C (OMIM:605472); Usher syndrome type 2 (ORPHA:231178, very frequent)
- PEX1: peroxisome biogenesis disorder 1B (OMIM:601539); Infantile Refsum disease (ORPHA:772, very frequent)
- PEX10: Infantile Refsum disease (ORPHA:772, very frequent)
- PEX11B: Infantile Refsum disease (ORPHA:772, very frequent)
- PEX12: peroxisome biogenesis disorder type 3B (OMIM:266510, 1/1); Infantile Refsum disease (ORPHA:772, very frequent)
- PEX13: Infantile Refsum disease (ORPHA:772, very frequent)
- PEX14: Infantile Refsum disease (ORPHA:772, very frequent)
- PEX16: Infantile Refsum disease (ORPHA:772, very frequent)
- PEX19: Infantile Refsum disease (ORPHA:772, very frequent)
- PEX2: peroxisome biogenesis disorder 5A (Zellweger) (OMIM:614866, 1/4); peroxisome biogenesis disorder 5B (OMIM:614867, 1/1); Infantile Refsum disease (ORPHA:772, very frequent)
- PEX26: Infantile Refsum disease (ORPHA:772, very frequent)
- PEX3 (peroxisomal biogenesis factor 3): Infantile Refsum disease (ORPHA:772, very frequent)
- PEX5: Infantile Refsum disease (ORPHA:772, very frequent)
- PEX6: peroxisome biogenesis disorder 4B (OMIM:614863); Infantile Refsum disease (ORPHA:772, very frequent)
- PEX7: peroxisome biogenesis disorder 9B (OMIM:614879, 1/1); adult Refsum disease (OMIM:266500)
- PHYH: adult Refsum disease (OMIM:266500)
- PMM2 (phosphomannomutase 2): PMM2-congenital disorder of glycosylation (OMIM:212065); PMM2-CDG (ORPHA:79318, occasional)
- POGZ: White-Sutton syndrome (ORPHA:468678, occasional); intellectual disability-microcephaly-strabismus-behavioral abnormalities syndrome (OMIM:616364, 4/14)
- PPP2R3C: gonadal dysgenesis, dysmorphic facies, retinal dystrophy, and myopathy (OMIM:618419, 4/4)
- PRCD: retinitis pigmentosa 36 (OMIM:610599)
- PROM1 (prominin 1): retinitis pigmentosa 41 (OMIM:612095)
- PRPF3: retinitis pigmentosa 18 (OMIM:601414)
- PRPF31: retinitis pigmentosa 11 (OMIM:600138)
- PRPF4: retinitis pigmentosa 70 (OMIM:615922, 5/5)
- PRPF6: retinitis pigmentosa 60 (OMIM:613983, 2/2)
- PRPF8: retinitis pigmentosa 13 (OMIM:600059)
- PRPH2 (peripherin 2): retinitis pigmentosa 7 (OMIM:608133)
- PRPS1: Charcot-Marie-Tooth disease X-linked recessive 5 (OMIM:311070, occasional)
- RBP3: retinitis pigmentosa 66 (OMIM:615233); retinitis pigmentosa (OMIM:268000, 20/20)
- RDH11 (retinol dehydrogenase 11): retinitis pigmentosa-juvenile cataract-short stature-intellectual disability syndrome (OMIM:616108, 3/3); Retinitis pigmentosa-juvenile cataract-short stature-intellectual disability syndrome (ORPHA:436245, very frequent)
- REEP6: retinitis pigmentosa 77 (OMIM:617304, 5/5)
- RGR: retinitis pigmentosa 44 (OMIM:613769)
- RHO: retinitis pigmentosa 4 (OMIM:613731, 2/2)
- RLBP1: Bothnia retinal dystrophy (ORPHA:85128, occasional)
- ROM1: retinitis pigmentosa 7 (OMIM:608133); retinitis pigmentosa (OMIM:268000, 20/20)
- RP1: retinitis pigmentosa 1 (OMIM:180100)
- RP2: retinitis pigmentosa 2 (OMIM:312600)
- RP9: retinitis pigmentosa 9 (OMIM:180104)
- RPE65: retinitis pigmentosa 20 (OMIM:613794)
- RPGR: primary ciliary dyskinesia-retinitis pigmentosa syndrome (OMIM:300455); Primary ciliary dyskinesia (ORPHA:244, very rare); retinitis pigmentosa 3 (OMIM:300029)
- RPL10: X-linked intellectual disability-cerebellar hypoplasia-spondylo-epiphyseal dysplasia syndrome (ORPHA:459070, occasional); intellectual developmental disorder, X-linked, syndromic 35 (OMIM:300998, 1/2)
- RRM2B: Rod-Cone Dystrophy, Sensorineural Deafness, and Fanconi-Type Renal Dysfunction (OMIM:268315, 6/6)
- RSPH1 (radial spoke head component 1): Primary ciliary dyskinesia (ORPHA:244, very rare)
- RSPH3: Primary ciliary dyskinesia (ORPHA:244, very rare)
- RSPH4A (radial spoke head component 4A): Primary ciliary dyskinesia (ORPHA:244, very rare)
- RSPH9: Primary ciliary dyskinesia (ORPHA:244, very rare)
- SAG: retinitis pigmentosa 47 (OMIM:613758); retinitis pigmentosa 96 (OMIM:620228, 18/18); Oguchi disease (ORPHA:75382, very rare)
- SDCCAG8 (SHH signaling and ciliogenesis regulator SDCCAG8): Bardet-Biedl syndrome 16 (OMIM:615993, 2/2)
- SEMA4A: retinitis pigmentosa 35 (OMIM:610282); cone-rod dystrophy 10 (OMIM:610283)
- SH2B1: Distal 16p11.2 microdeletion syndrome (ORPHA:261222, very frequent)
- SLC35A2: SLC35A2-congenital disorder of glycosylation (OMIM:300896)
- SLC7A14: retinitis pigmentosa 68 (OMIM:615725, 1/1)
- SNRNP200: retinitis pigmentosa 33 (OMIM:610359)
- SPAG1 (sperm associated antigen 1): Primary ciliary dyskinesia (ORPHA:244, very rare)
- SPEF2: Primary ciliary dyskinesia (ORPHA:244, very rare)
- SRD5A3: SRD5A3-CDG (ORPHA:324737, occasional)
- STK36 (serine/threonine kinase 36): Primary ciliary dyskinesia (ORPHA:244, very rare)
- TELO2: TELO2-related intellectual disability-neurodevelopmental disorder (ORPHA:488642, occasional)
- TMEM216: retinitis pigmentosa 98 (OMIM:620996, 62/62)
- TMEM67: RHYNS Syndrome (OMIM:602152, 1/1); RHYNS syndrome (ORPHA:140976, very frequent); Bardet-Biedl syndrome 14 (OMIM:615991, 1/1)
- TOPORS: retinitis pigmentosa 31 (OMIM:609923)
- TRIP13: mosaic variegated aneuploidy syndrome 3 (OMIM:617598, 1/6)
- TRNT1: congenital sideroblastic anemia-B-cell immunodeficiency-periodic fever-developmental delay syndrome (OMIM:616084, 3/6)
- TTC12: Primary ciliary dyskinesia (ORPHA:244, very rare)
- TTC8 (tetratricopeptide repeat domain 8): Bardet-Biedl syndrome 8 (OMIM:615985, 8/8); retinitis pigmentosa 51 (OMIM:613464, 4/4)
- TULP1: retinitis pigmentosa 14 (OMIM:600132, 5/5)
- UBAP1L: Zeitz-Han retinal dystrophy (OMIM:621558, 2/2)
- USH1C (USH1 protein network component harmonin): Usher syndrome type 1B (OMIM:276900, 1/1); Usher syndrome type 1C (OMIM:276904); Usher syndrome type 1 (ORPHA:231169, very frequent)
- USH1G: Usher syndrome type 1G (OMIM:606943); Usher syndrome type 1 (ORPHA:231169, very frequent)
- USH2A: Usher syndrome type 2A (OMIM:276901); retinitis pigmentosa 39 (OMIM:613809); Usher syndrome type 2 (ORPHA:231178, very frequent)
- VWA8: retinitis pigmentosa 97 (OMIM:620422, 11/11)
- WARS2: WARS2-related combined oxidative phosphorylation defect (ORPHA:572798, occasional); neurodevelopmental disorder, mitochondrial, with abnormal movements and lactic acidosis, with or without seizures (OMIM:617710, very rare)
- WDR19: Senior-Loken syndrome 8 (OMIM:616307, 2/2); cranioectodermal dysplasia 4 (OMIM:614378, 2/2)
- WHRN: Usher syndrome type 2D (OMIM:611383, 2/2); Usher syndrome type 2 (ORPHA:231178, very frequent)
- ZMYND10: Primary ciliary dyskinesia (ORPHA:244, very rare)
- ZNF408: retinitis pigmentosa 72 (OMIM:616469, 3/3)
- ZNF513: retinitis pigmentosa 58 (OMIM:613617)

Genes in whose patients this phenotype was looked for and not seen (3):
- APOB (apolipoprotein B): familial hypobetalipoproteinemia 1 (OMIM:615558, 0/1)
- CDH23 : autosomal recessive nonsyndromic hearing loss 12 (OMIM:601386, 0/6)
- MSRB3 (methionine sulfoxide reductase B3): autosomal recessive nonsyndromic hearing loss 74 (OMIM:613718, 0/6)
